Phenotype: phenotypic reversion
Species: Mus musculus
Database: Mouse Genome Informatics, Mammalian Phenotype annotations of single-gene genotypes
Description: wild-type phenotype restored from a previously characterized mutant phenotype
Identifier: MP:0003171
Synonyms: phenotypic instability; revertant
Parent terms: is a normal phenotype
Child terms with annotated genes: reversion by mitotic recombination (2); reversion by viral sequence excision (2)

Genes whose perturbation gives this phenotype (6):
- Oca2 (oculocutaneous albinism II): Oca2<p-un>/Oca2<p-un+J> PMID:1673574; Oca2<p-un+J>/Oca2<p-un+J> PMID:1673574; Oca2<p-un+2J>/Oca2<p-un+2J> PMID:1673574; 4 more
- Hprt1 (hypoxanthine phosphoribosyltransferase 1): Hprt1<tm1Dwm>/Y PMID:2912572; Hprt1<tm1Dwm>/Hprt1<b-m3> PMID:2912572
- a (nonagouti): A<tm1.1Arte>/a PMID:24599260
- Mitf (melanogenesis associated transcription factor): Mitf<tm1.2Arnh>/Mitf<tm1.2Arnh> PMID:18202372
- Mbp (myelin basic protein): Mbp<shi-mld+>/Mbp<shi-mld+> PMID:1371758
- Myo5a (myosin VA): Myo5a<d+2J>/Myo5a<d+2J> PMID:6305507

Further genes annotated to more specific terms (2):
- Axin1 (axin 1)
- Kit (Kit proto-oncogene receptor tyrosine kinase)
